Disease: spondylometaphyseal dysplasia Kozlowski type
Species: Rattus norvegicus
Database: Rat Genome Database disease ontology annotations
Description: A spondylometaphyseal dysplasia characterized by vetebral platyspondyly and overfaced pedicles, scoliosis, and mild metaphyseal abnormalities in the pelvis that has material basis in heterozygous mutation in the TRPV4 gene on chromosome 12q24.11.
Identifier: DOID:0111554
Synonyms: dysmorphism arthrogryposis skeletal maturation advanced; Jequier-Kozlowski syndrome; skeletal dysplasia Jequier-Kozlowski type; SMDK; SMD, Kozlowski Type
Parent terms: is a autosomal dominant disease; is a spondylometaphyseal dysplasia
Evidence codes: ISO sequence orthology

Genes annotated directly (1):
- Trpv4 (transient receptor potential cation channel, subfamily V, member 4): ISO from CTD; ISO from OMIM; ISO from ClinVar PMID:10463355
